GO term: protein repair
Species: Danio rerio
Database: Gene Ontology annotations
Description: The process of restoring a protein to its original state after damage by such things as oxidation or spontaneous decomposition of residues.
Identifier: GO:0030091
Parent terms: is a protein metabolic process
Aspect: biological process
Evidence codes: IEA electronic annotation

Genes annotated directly (2):
- msrb2 (methionine sulfoxide reductase B2): involved in, IEA
- msrb3 (methionine sulfoxide reductase B3): involved in, IEA
